hereditary spastic paraplegia 81
Rattus norvegicus, Alliance of Genome Resources disease annotations

A hereditary spastic paraplegia characterized by onset in infancy, delayed motor development, progressive spasticity, and other neurologic impairments that has material basis in homozygous or compound heterozygous mutation in the SELENOI gene on chromosome 2p23.3.

Identifier: DOID:0112349
Synonyms: autosomal recessive complex spastic paraplegia due to Kennedy pathway dysfunction; autosomal recessive complex SPG due to Kennedy pathway dysfunction; SELENOI-RELATED CONDITION; spastic paraplegia 81 autosomal recessive; SPG81
Parent terms: is a autosomal recessive disease; is a hereditary spastic paraplegia
Evidence codes: IEA electronic annotation

Associated genes (1):
- Selenoi (selenoprotein I): implicated via orthology, IEA based on SELENOI (Hsa)
